# ribosomal subunit

Organism: Xenopus tropicalis
Source: Gene Ontology annotations
Aspect: cellular component
Evidence codes: IEA electronic annotation

Either of the two subunits of a ribosome: the ribosomal large subunit or the ribosomal small subunit.

Genes annotated directly (2):
- mrpl23 (mitochondrial ribosomal protein L23): part of, IEA
- rpl15 (ribosomal protein L15): part of, IEA

Further genes annotated to more specific terms (134):
- cdr2l (cerebellar degeneration-related protein 2-like)
- dap3 (death associated protein 3)
- fau (Finkel-Biskis-Reilly murine sarcoma virus (FBR-MuSV) ubiquitously expressed)
- mettl17 (methyltransferase like 17)
- mrpl1 (mitochondrial ribosomal protein L1)
- mrpl10 (mitochondrial ribosomal protein L10)
- mrpl11 (mitochondrial ribosomal protein L11)
- mrpl12 (mitochondrial ribosomal protein L12)
- mrpl13 (mitochondrial ribosomal protein L13)
- mrpl15 (mitochondrial ribosomal protein L15)
- mrpl16 (mitochondrial ribosomal protein L16)
- mrpl17 (mitochondrial ribosomal protein L17)
- mrpl19 (mitochondrial ribosomal protein L19)
- mrpl2 (mitochondrial ribosomal protein L2)
- mrpl20 (mitochondrial ribosomal protein L20)
- mrpl21 (mitochondrial ribosomal protein L21)
- mrpl22 (mitochondrial ribosomal protein L22)
- mrpl27 (mitochondrial ribosomal protein L27)
- mrpl28 (mitochondrial ribosomal protein L28)
- mrpl3 (mitochondrial ribosomal protein L3)
- mrpl30 (mitochondrial ribosomal protein L30)
- mrpl32 (mitochondrial ribosomal protein L32)
- mrpl38 (mitochondrial ribosomal protein L38)
- mrpl4 (mitochondrial ribosomal protein L4)
- mrpl40 (mitochondrial ribosomal protein L40)
- mrpl41 (mitochondrial ribosomal protein L41)
- mrpl42 (mitochondrial ribosomal protein L42)
- mrpl43 (mitochondrial ribosomal protein L43)
- mrpl45 (mitochondrial ribosomal protein L45)
- mrpl46 (mitochondrial ribosomal protein L46)
- mrpl49 (mitochondrial ribosomal protein L49)
- mrpl51 (mitochondrial ribosomal protein L51)
- mrpl52 (mitochondrial ribosomal protein L52)
- mrpl53 (mitochondrial ribosomal protein L53)
- mrpl54 (mitochondrial ribosomal protein L54)
- mrpl55 (mitochondrial ribosomal protein L55)
- mrps10 (mitochondrial ribosomal protein S10)
- mrps11 (mitochondrial ribosomal protein S11)
- mrps12 (mitochondrial ribosomal protein S12)
- mrps14 (mitochondrial ribosomal protein S14)
- mrps15 (mitochondrial ribosomal protein S15)
- mrps16 (mitochondrial ribosomal protein S16)
- mrps17 (mitochondrial ribosomal protein S17)
- mrps18a (mitochondrial ribosomal protein S18A)
- mrps18b (mitochondrial ribosomal protein S18B)
- mrps18c (mitochondrial ribosomal protein S18C)
- mrps2 (mitochondrial ribosomal protein S2)
- mrps22 (mitochondrial ribosomal protein S22)
- mrps26 (mitochondrial ribosomal protein S26)
- mrps27 (mitochondrial ribosomal protein S27)
- mrps28 (mitochondrial ribosomal protein S28)
- mrps2l (28S ribosomal protein S2, mitochondrial-like)
- mrps30 (mitochondrial ribosomal protein S30)
- mrps31 (mitochondrial ribosomal protein S31)
- mrps35 (mitochondrial ribosomal protein S35)
- mrps5 (mitochondrial ribosomal protein S5)
- mrps6 (mitochondrial ribosomal protein S6)
- mrps7 (mitochondrial ribosomal protein S7)
- mrps9 (mitochondrial ribosomal protein S9)
- rbm6 (RNA binding motif protein 6)
- rpl10 (ribosomal protein L10)
- rpl10a (ribosomal protein L10a)
- rpl11 (ribosomal protein L11)
- rpl12 (ribosomal protein L12)
- rpl13 (ribosomal protein L13)
- rpl13a (ribosomal protein L13a)
- rpl14 (ribosomal protein L14)
- rpl17 (ribosomal protein L17)
- rpl18 (ribosomal protein L18)
- rpl18a (ribosomal protein L18a)
- rpl19 (ribosomal protein L19)
- rpl21 (ribosomal protein L21)
- rpl23 (ribosomal protein L23)
- rpl23a (ribosomal protein L23a)
- rpl24 (ribosomal protein L24)
- rpl26l1 (ribosomal protein L26 like 1)
- rpl27 (ribosomal protein L27)
- rpl27a (ribosomal protein L27a)
- rpl28 (ribosomal protein L28)
- rpl29 (ribosomal protein L29)
- rpl3 (ribosomal protein L3)
- rpl30 (ribosomal protein L30)
- rpl31 (ribosomal protein L31)
- rpl32 (ribosomal protein L32)
- rpl34 (ribosomal protein L34)
- rpl35 (ribosomal protein L35)
- rpl35a (ribosomal protein L35a)
- rpl36 (ribosomal protein L36)
- rpl36a (ribosomal protein L36a)
- rpl37 (ribosomal protein L37)
- rpl37a (ribosomal protein L37a)
- rpl38 (ribosomal protein L38)
- rpl3l (ribosomal protein L3 like)
- rpl4 (ribosomal protein L4)
- rpl6 (ribosomal protein L6)
- rpl7 (ribosomal protein L7)
- rpl7a (ribosomal protein L7a)
- rpl7l1 (ribosomal protein L7 like 1)
- rpl8 (ribosomal protein L8)
- rpl9 (ribosomal protein L9)
- rplp0 (ribosomal protein, large, P0)
- rplp1 (ribosomal protein, large, P1)
- rplp2 (ribosomal protein lateral stalk subunit P2)
- rplp2l (60s acidic ribosomal protein p2 like)
- rps10 (ribosomal protein S10)
- rps11 (ribosomal protein S11)
- rps12 (ribosomal protein S12)
- rps13 (ribosomal protein S13)
- rps14 (ribosomal protein S14)
- rps15 (ribosomal protein S15)
- rps15a (ribosomal protein S15a)
- rps16 (ribosomal protein S16)
- rps18 (ribosomal protein S18)
- rps19 (ribosomal protein S19)
- rps2 (ribosomal protein S2)
- rps20
- rps21 (ribosomal protein S21)
- rps23 (ribosomal protein S23)
- rps24 (ribosomal protein S24)
- rps25 (ribosomal protein S25)
- rps26 (ribosomal protein S26)
- rps27 (ribosomal protein S27)
- rps27l (ribosomal protein S27-like)
- rps28 (ribosomal protein S28)
- rps29 (ribosomal protein S29)
- rps3 (ribosomal protein S3)
- rps3a (ribosomal protein S3A)
- rps4x (ribosomal protein S4 X-linked)
- rps5 (ribosomal protein S5)
- rps7 (ribosomal protein S7)
- rps8 (ribosomal protein S8)
- rps9 (ribosomal protein S9)
- rpsa (ribosomal protein SA)
- uba52 (ubiquitin A-52 residue ribosomal protein fusion product 1)

Identifier: GO:0044391
Parent terms: is a ribonucleoprotein complex; part of ribosome
Child terms with annotated genes: large ribosomal subunit (80); small ribosomal subunit (56)
